Transcription factor: ceh-10 (Homeobox protein ceh-10)
Organism: Caenorhabditis elegans
Source: TFLink, small-scale evidence

Targets (9):
- ttx-3 (LIM/homeobox protein ttx-3): inferred by curator [ORegAnno]; PMID 26578589, 15177025
- cha-1 (Choline O-acetyltransferase): inferred by curator [ORegAnno]; PMID 26578589, 15177025
- ser-2 (G-protein coupled receptors family 1 profile domain-containing protein;Tyramine receptor Ser-2): inferred by curator [ORegAnno]; PMID 26578589, 15177025
- kal-1 (WAP-type 'four-disulfide core): inferred by curator [ORegAnno]; PMID 26578589, 15177025; inferred by curator [ORegAnno]; PMID 26578589, 15177025
- ceh-10 (Homeobox protein ceh-10): inferred by curator [ORegAnno]; PMID 26578589, 15177025
- sra-11 (Serpentine receptor class alpha-11): inferred by curator [ORegAnno]; PMID 26578589, 15177025
- ceh-23 (Homeobox protein ceh-23): inferred by curator [ORegAnno]; PMID 26578589, 15177025
- inx-18 (Innexin): inferred by curator [ORegAnno]; PMID 26578589, 15177025
- hen-1 (HEsitatioN behavior): inferred by curator [ORegAnno]; PMID 26578589, 15177025
